Transcription factor: THAP8 (THAP domain containing 8)
Species: Homo sapiens
Database: ChEA3 tissue library, prostate
Content: genes co-expressed with the factor in samples of this tissue

Co-expressed genes (300):
C19orf73, PHYH, TP53TG3, SWI5, NKIRAS2, ECH1, ECHS1, EID1, PNMA6A, GARIN5A, AF131216.1, CCDC87, PCCB, PNMA6B, PRDX2, AC007325.4, RP11-266L9.4, SLC25A11, MAFB, HTR2C, RGS9BP, SURF1, MICU1, DIRAS1, OGDH,
GSS, YWHAE, ACADS, TST, FAM120AOS, SRR, ATP6V0D1, ZNF287, TIGD3, DGCR6L, YIF1B, BEX3, UNC45A, PLEKHB1, SHBG, TTLL1, RAB3A, PIERCE1, MOSPD3, CYP2C18, ARPIN-AP3S2, UBQLN2, PARD6A, BCAP31, ETV2,
AP1M2, LAGE3, ACO2, HINT2, LYPD8, SNRPN, CYP2C19, LAMTOR1, RRAGA, MAGEE1, ALDOC, HOXC13, SLC39A3, ARF3, MEX3B, C11orf71, TP53TG3B, APLP1, UBL7, TBCB, CMC4, GLTPD2, CYB5D2, STK32C, TLE6,
MID1IP1, LPCAT3, MPP2, SDSL, FAM234A, CDKN2D, FAM174C, SMPD1, PDZD11, TXN2, RP5-1028K7.3, CBX8, SEPHS2, PEX11G, EFNA3, CHLSN, CDK5, GHITM, BP-2171C21.4, ETFA, DPCD, TMEM187, CSAG1, LDHD, TP53TG3F,
RTL8A, EID2, APMAP, COPG2, DNAL4, RPL7A, SCAND1, MB, SPIN2B, VAMP7, PSKH1, RP11-341B24.3, DYRK1B, MAGEA6, ATP6V1F, ARL3, GCAT, PEX19, RPL29, CSAG3, PEX16, TPI1P2, COX5A, MAGEF1, RPS2P5,
DOLK, RTN3, TPI1, ATP6V0E2, BSCL2, RAB6B, MAGEA3, PLPPR2, POLR2E, PRDX3, CNFN, SPATA20, EIF2AK1, PRAF2, MED29, MLF2, JPT1, MDH2, MAGEA2, CLDND2, SRP14, MYO5BP2, MTCH2, UNC119, MICU2,
ZNHIT2, ATPAF2, TMEM179B, KDM1B, EEFSEC, ATG4A, SNTA1, PIK3R2, BACC1, MIF, EXOC3L1, RNF208, STUB1, MYADML2, NHERF1, ASNSP1, FXR2, SNRNP25, NIPSNAP1, EMD, UBB, RETSAT, SAT2, RNF187, KCTD17,
BEX2, ARF5, MAGEA2B, ADCK2, SNAPC2, MBOAT7, MLST8, C9orf43, MAPK8IP1, RAB5C, PEX39, POLDIP3, RP11-554D14.4, HSDL1, NSMCE3, CRB3, WDR88, REPIN1, NDUFA8, MRFAP1, TAF6L, KRT10-AS1, RNF113A, HMBS, SERF2,
FAM162A, NOA1, SEPTIN3, GET1, RP11-178C3.1, ABCF3, NDUFB4, MAGEA12, ACAT1, OXLD1, ACOT2, IFT52, CBX4, KBTBD4, ETFRF1, MRPL40, MRPL38, VPS25, ATP5F1B, EPHX1, THAP10, UQCR11, FAM89B, RPP25L, THNSL1,
PSMD3, PODXL2, ZNF524, EEF1G, MRPS27, EMC6, USP5, AIFM1, GSC, SNN, COPS7A, DGKQ, TMEM59L, R3HCC1, COX6A1, RPL3, PRDM12, CHEK2P2, ZNF467, MPDU1, NUDT16L1, HADH, NRL, CYSRT1, PSMD10,
SAYSD1, DOLPP1, ATXN10, POLD2, TTLL12, LAMP2, TSG101, CDPF1, GID8, CKB, HSD17B10, CDK2AP2P2, PSENEN, PPP6C, CCDC106, AC018755.16, ENDOG, ECHDC3, ODAD3, KIAA1191, KDM6A, RCN2, KIF3B, NUDT14, ALOX15,
NUDT18, CDRT15P10, NDUFB11, CHMP7, RP11-554D14.2, CACFD1, RPL15, GTF2E2, ALKBH5, BCKDK, FECH, ACY1, GAMT, RPA1, NDUFAF1, C5orf15, PDXP, RBM15B, AGA, SLC25A10, PFKM, TSSK1A, UQCRFS1, NAXE, CUEDC2
